microRNA set: regulation of antigen processing and presentation (GO:0002577)
Species: Homo sapiens
Database: miEAA, GO Annotations indirect mature

microRNAs (72):
- hsa-miR-4282
- hsa-miR-655-3p
- hsa-miR-4725-5p
- hsa-miR-345-3p
- hsa-miR-1285-3p
- hsa-miR-218-5p
- hsa-miR-3942-3p
- hsa-miR-19a-3p
- hsa-miR-3658
- hsa-miR-3065-5p
- hsa-miR-369-3p
- hsa-miR-767-3p
- hsa-miR-548c-3p
- hsa-miR-4272
- hsa-miR-548n
- hsa-miR-5692b
- hsa-miR-3187-5p
- hsa-miR-4422
- hsa-miR-374a-5p
- hsa-miR-331-3p
- hsa-miR-208a-3p
- hsa-miR-5591-3p
- hsa-miR-3529-3p
- hsa-miR-660-5p
- hsa-miR-1244
- hsa-miR-548av-5p
- hsa-miR-8054
- hsa-miR-6081
- hsa-miR-1298-3p
- hsa-miR-576-3p
- hsa-miR-421
- hsa-miR-4700-3p
- hsa-miR-4709-5p
- hsa-miR-7159-5p
- hsa-miR-374c-5p
- hsa-miR-517-5p
- hsa-miR-7151-5p
- hsa-miR-4486
- hsa-miR-6860
- hsa-miR-365b-3p
- hsa-miR-186-5p
- hsa-miR-5582-3p
- hsa-miR-19b-3p
- hsa-miR-3159
- hsa-miR-3148
- hsa-miR-376c-3p
- hsa-miR-551b-5p
- hsa-miR-5189-5p
- hsa-miR-6820-3p
- hsa-miR-3606-5p
- hsa-miR-6505-3p
- hsa-miR-617
- hsa-miR-8485
- hsa-miR-5697
- hsa-miR-208b-3p
- hsa-miR-1251-5p
- hsa-miR-365a-3p
- hsa-miR-612
- hsa-miR-548k
- hsa-miR-6828-3p
- hsa-miR-139-5p
- hsa-miR-5692c
- hsa-miR-505-3p
- hsa-miR-921
- hsa-miR-6835-3p
- hsa-miR-378g
- hsa-miR-374b-5p
- hsa-miR-301a-3p
- hsa-miR-3164
- hsa-miR-499a-5p
- hsa-miR-7853-5p
- hsa-miR-149-5p
